Organism: Danio rerio
Source: Gene Ontology annotations
Aspect: biological process
Evidence codes: IMP mutant phenotype; ISS sequence or structural similarity

Genes annotated directly (4):
- kif5aa (kinesin family member 5A, a): acts upstream of or within, IMP PMID:25355224
- spast (spastin): involved in, ISS
- mfn2 (mitofusin 2): acts upstream of or within, IMP PMID:23840650
- psen2 (presenilin 2): acts upstream of or within, IMP PMID:36766721

Further genes annotated to more specific terms (1):
- kif5c (kinesin family member 5C)

GO term: axonal transport of mitochondrion
The directed movement of mitochondria along microtubules in nerve cell axons.
Identifier: GO:0019896
Synonyms: axon transport of mitochondria
Parent terms: is a mitochondrion transport along microtubule; is a axonal transport
Child terms with annotated genes: anterograde axonal transport of mitochondrion (2)
